Organism: Caenorhabditis elegans
Source: WormEnrichr library GO Biological Process AutoRIF Predicted zscore
Set type: genes predicted for the term from their co-expression with genes already linked to it

Genes (200):
nhl-2, F23H11.2, trk-1, nrx-1, DH11.5, che-12, trr-1, mod-5, clk-2, pdfr-1, F54C8.6, unc-103, pld-1, lgc-56, dkf-2, bris-1, Y54G2A.26, mgl-3, F54B3.1, smg-1, rrf-3, ilcr-1, glc-3, snt-3, let-363,
zoo-1, cha-1, seb-3, shw-1, mtm-3, kvs-3, lin-13, catp-6, dmsr-8, osm-3, hpo-11, sipa-1, ZK688.5, dgk-4, bug-1, vps-11, mapk-15, micu-3, pde-1, ptp-3, ret-1, bltp-2, daf-5, vps-50, tol-1,
pag-3, efr-3, snx-13, hecd-1, magi-1, nca-2, gpr-158, sax-7, gogo-1, C18H2.2, akap-1, daf-37, shl-1, syd-1, acr-5, ttc-17, unc-16, fnip-2, gei-17, ckk-1, twk-2, nsf-1, vps-8, qui-1, ida-1,
srgp-1, pde-3, ptl-1, pde-2, lst-6, vab-1, attf-3, kcnl-1, mtm-6, che-7, dgk-5, rpi-2, unc-2, R10F2.5, met-2, lgc-57, exp-2, daf-19, Y50D7A.8, T24B8.7, nlr-1, unc-79, sur-2, lin-14, jnk-1,
unc-40, hgap-2, ncx-4, zyg-9, dop-2, frm-8, gpa-7, nte-1, fbxl-3, F53C3.5, ZK524.4, dop-5, tra-2, F54C9.7, ssr-2, arcp-1, egl-27, unc-26, fmil-1, srsy-2, ZK1307.7, ints-2, kcnl-3, lat-1, T04C9.1,
ser-3, phka-1, tyra-3, amt-3, lin-59, Y106G6G.2, jip-1, glb-25, dgk-1, atl-1, F09E5.10, T28B11.1, R05D3.12, ckr-2, tbc-8, rin-1, dip-2, dcaf-1, rabx-5, zfp-1, let-711, dop-6, cal-4, olrn-1, dmsr-5,
B0491.6, cah-1, mfsd-6, mrck-1, dmsr-1, gar-2, tag-151, mig-38, zig-5, cdka-1, daf-2, nlp-8, trpp-9, egl-2, F46F11.1, C03H5.6, sulp-1, rbc-2, grk-2, Y75B8A.13, F10E7.9, gex-3, unc-14, lin-49, sul-2,
par-1, cah-2, egl-10, B0511.12, M03C11.1, tbc-9, cam-1, dgk-3, unc-73, wdfy-3, F37A4.6, frpr-19, prhg-1, pis-1, glb-24, ztf-7, VM106R.1, K11H12.9, C03E10.3, eat-4, Y71G10AR.4, rbf-1, pmr-1, cls-3, tba-5

Gene list: L-phenylalanine catabolic process (GO:0006559)
